Organism: Homo sapiens
Source: ChEA3 tissue library, muscle
Content: genes co-expressed with the factor in samples of this tissue

Co-expressed genes (300):
COBL, BIN1, SRL, KBTBD12, HJV, SETD3, CASQ1, LMOD3, FXR1, CAMK2A, MYL1, ENO3, FEM1A, TNNT3, RRAGD, CIPC, APOBEC2, TMEM38A, MYBPC1, TNNC2, TMCC1, ANK1, TPM2, MYL11, ZNF41,
SGCG, EPM2A, CACNB1, TADA2B, RPL3L, PRKCQ, KCNS3, TCEA3, ANKRD40, SATB1, PYGM, CLIC5, TRAK1, MYOZ1, PKIA, UBE2D4, NEURL1, AKAP1, PARVB, COQ7, COQ8A, PRKN, LRRC39, RPUSD4, PGM1,
TNNI2, KCNJ11, NXPE3, SRPK3, MSS51, FSD2, CLCN4, RPP14, RBFOX1, WI2-1896O14.1, ASB8, TAPT1, PRKAR2A, AGL, CACNA1S, MYOZ3, DCAF6, NT5C1A, DEPTOR, LRRC2, ATP2A1, KIF1C, DUSP3, TSPAN7, CEP85,
KAT2B, ANKRD23, CCDC43, PFKM, TCAP, ILRUN, KCNJ12, ANKRD46, JPH1, TRDN, TXLNB, PLPP7, ENPP4, WWP1, MAPK12, FBXL17, KLHL41, ASB4, TBX15, CPEB3, SMTNL2, SGCA, SLN, MYADML2, KCNA7,
SCN4A, RP11-766F14.2, LSMEM1, USP38, PHKG1, SRRD, DIS3L, PPP1R3C, NAA30, CAB39, CFL2, EEF1A2, DUSP26, CAND2, SFMBT1, NRDC, GIMAP6, CACNA2D3, FAN1, SLC9A2, NDUFS1, TMOD4, DTNA, ATP1A2, FNDC5,
PHKA1, ASB14, AGMAT, BCL2, LYRM7, C2orf68, PEBP4, CUL4A, CAMK2G, PIK3C2B, YIPF7, MYOM2, STIM1, DHRS7C, PIP4K2B, PPP3CB, DUSP13B, CAV3, MYBPC2, CD38, RAF1, PROB1, ZNF423, PCBD2, PRKAG3,
CHCHD3, C19orf47, C1orf21, ALDH5A1, MYOT, GRSF1, OSBPL1A, IDH2, GKAP1, UBAC1, RNF144B, SLC25A12, ZFP3, FAM220A, C22orf39, AMIGO1, ZYG11B, TM6SF1, ALDH1L1, FBXO34, LIMCH1, NOP9, MAPT, CNBP, UBE2G1,
VAPB, NMNAT3, SYPL2, CEP68, STAC3, ADSS1, FAM47E-STBD1, EHBP1L1, LMOD2, RORC, BTBD6, ATP2B2, PGAM2, ARHGEF6, ITGB6, STAU2, BTBD1, SMTNL1, KPNA3, GPD1L, PEX5, NEU3, MYPN, CACNG1, LRRC20,
CUTC, MYLK2, NIPSNAP2, EEF2K, ART1, ENSA, GPR157, KANSL3, GUCD1, HSPB8, PLA2G4C, FYCO1, COX10, PACSIN3, TRIM72, FBXO40, PFKFB1, SEMA6C, XK, ADSL, PADI2, CAP2, BOLL, PDLIM3, KLHL31,
ASB11, GPD1, LRRC14B, SHISA4, PHKB, TMEM233, AKTIP, KIF1B, EIF4E3, PPP1R3B, ANKRD39, IPO13, DUSP28, FOXO4, SMCO1, DOP1B, MEF2C, CNNM4, P2RY2, RNF157, POPDC3, AMPD1, PLCL1, NOS1, FUNDC2,
HTATSF1, CCDC69, RET, PLCD4, ARHGEF10L, SOS2, ST3GAL3, MYH2, TRIM54, POLB, EEPD1, SEMA4D, RGMA, VDAC3, FAF1, DIP2C, HIF1AN, GUF1, CACNG6, TMLHE, IMPA2, HOMER2, CLPX, OGDH, SLC2A5,
RXRA, ALKBH5, ZNF366, NFE2L1, MAP6D1, ASB10, PDHX, SIRT5, HSDL2, CARNS1, SLC24A3, DUSP29, DNAJB6, MACROD1, SLC25A4, UTP11, NGRN, GHR, EXOC6, ACHE, KLHL33, PGPEP1L, CASTOR3P, CAVIN4, ASB2

Transcription factor: ZBTB18 (zinc finger and BTB domain containing 18)
